# pulmonary valve hyperplasia

Organism: Mus musculus
Source: Mouse Genome Informatics, Mammalian Phenotype annotations of single-gene genotypes

increase in the number of normal cells in normal arrangement in the pulmonary valve, typically resulting in increased size

Genes whose perturbation gives this phenotype (4):
- Smad6 (SMAD family member 6): Smad6<tm1Glvn>/Smad6<tm1Glvn> PMID:10655064
- Ntrk3 (neurotrophic tyrosine kinase, receptor, type 3): Ntrk3<tm1Par>/Ntrk3<tm1Par> PMID:9405689
- Zfpm2 (zinc finger protein, multitype 2): Zfpm2<tm1Jml>/Zfpm2<tm1Jml> PMID:10888889
- Efnb2 (ephrin B2): Efnb2<tm1Henk>/Efnb2<tm1Henk> PMID:15223333

Identifier: MP:0031529
Synonyms: hyperplastic pulmonary valve; hyperplastic pulmonary valves; hyperplastic pulmonic valve; hyperplastic pulmonic valves; pulmonic valve hyperplasia; right arterial valve hyperplasia
Parent terms: is a enlarged pulmonary valve; is a semilunar valve hyperplasia
